Organism: Canis lupus familiaris
Source: Gene Ontology annotations
Aspect: biological process
Evidence codes: IEA electronic annotation

Genes annotated directly (2):
- DAB2IP (DAB2 interacting protein): involved in, IEA
- SLC31A1 (solute carrier family 31 member 1): involved in, IEA

GO term: vascular endothelial growth factor receptor-2 signaling pathway
The series of molecular signals initiated by a ligand binding to a vascular endothelial growth factor receptor-2 (VEGFR-2) on the surface of a target cell, and ending with the regulation of a downstream cellular process, e.g. transcription.
Identifier: GO:0036324
Synonyms: FLK-1 signaling pathway; KDR signaling pathway; VEGFR-2 signaling pathway; VEGFR2 signaling pathway
Parent terms: is a vascular endothelial growth factor receptor signaling pathway
